# hypobranchial cartilage

Organism: Danio rerio
Source: Alliance of Genome Resources curated wild-type expression
Aspect: zebrafish anatomy

Small rod-like cartilage that forms between the median copulae and the ceratobranchial cartilages.

Genes expressed here (7):
- gdf5 (growth differentiation factor 5): (Larval:Protruding-mouth, RNA in situ) PMID:20201106
- gdf6a (growth differentiation factor 6a): (Larval:Protruding-mouth, RNA in situ) PMID:20201106
- sgms2a (sphingomyelin synthase 2a): (Larval:Day 6, RNA in situ) PMID:41143154; (Larval:Protruding-mouth, RNA in situ) PMID:41143154
- sox9a (SRY-box transcription factor 9a): (Larval:Protruding-mouth, RNA in situ) PMID:20201106
- sox9b (SRY-box transcription factor 9b): (Larval:Protruding-mouth, RNA in situ) PMID:20201106
- sparc (secreted protein, acidic, cysteine-rich (osteonectin)): (Larval:Protruding-mouth, RNA in situ) PMID:18430553
- ucmaa (upper zone of growth plate and cartilage matrix associated a): (Larval:Day 4, RNA in situ) PMID:21839171

Identifier: ZFA:0001522
Synonyms: hypobranchial cartilages
Parent terms: is a pharyngeal arch cartilage; part of pharyngeal arch 3-7 skeleton
